rhabdoid cancer
Xenopus tropicalis, Alliance of Genome Resources disease annotations

A childhood kidney neoplasm that is located in the kidney, liver, muscle, heart, lung, soft tissues, skin and central nervous system.

Identifier: DOID:3672
Synonyms: malignant rhabdoid tumour; rhabdoid sarcoma; rhabdoid tumor; rhabdoid tumors
Parent terms: is a childhood kidney cancer; is a Complex and Mixed Neoplasms
Child terms with annotated genes: atypical teratoid rhabdoid tumor (2)
Evidence codes: IEA electronic annotation

Associated genes (2):
- myc (MYC proto-oncogene, bHLH transcription factor): marker via orthology, IEA based on MYC (Hsa)
- smarcb1 (SWI/SNF related BAF chromatin remodeling complex subunit B1): implicated via orthology, IEA based on SMARCB1 (Hsa), Snr1 (Dme) | marker via orthology, IEA based on SMARCB1 (Hsa)

Further genes annotated to more specific terms (1):
- gpc3 (glypican 3)
